deoxyhypusine synthase activity
Homo sapiens, Harmonizome dataset GO Molecular Function Annotations

Catalysis of the reaction: [eIF5A-precursor]-lysine + spermidine = [eIF5A-precursor]-deoxyhypusine + propane-1,3-diamine. Four sub-reactions have been identified,in which the intermediates remain tightly associated with the enzyme: spermidine + NAD+ = dehydrospermidine + NADH; dehydrospermidine + [enzyme]-lysine = N-(4-aminobutylidene)-[enzyme]-lysine + propane-1,3-diamine; N-(4-aminobutylidene)-[enzyme]-lysine + [eIF5A-precursor]-lysine = N-(4-aminobutylidene)-[eIF5A-precursor]-lysine + [enzyme]-lysine; N-(4-aminobutylidene)-[eIF5A-precursor]-lysine + NADH + H+ = [eIF5A-precursor]-deoxyhypusine + NAD+. (Gene Ontology, GO_0034038)

Link: http://amigo.geneontology.org/amigo/term/GO:0034038
Set type: molecular function
Association: gene-molecular function associations from curated gene annotations
Measurement: association by literature curation

Genes (1):
- DHPS (deoxyhypusine synthase)
